Organism: Danio rerio
Source: ZFIN single-gene phenotypes, by affected structure or process
Aspect: biological process

Genes whose perturbation gives this phenotype (2):
- cyp26b1 (cytochrome P450 family 26 subfamily B member 1): (disrupted) cyp26b1<ti230g/ti230g> ZDB-PUB-081022-35; (disrupted) WT + MO5-cyp26b1 ZDB-PUB-081022-35; (disrupted) cyp26b1<ti230g/+> ZDB-PUB-081022-35; 1 more
- pum2 (pumilio RNA-binding family member 2): (disrupted) pum2<zf3276/zf3276> ZDB-PUB-191011-16

Phenotype: regulation of ossification
Any process that modulates the frequency, rate or extent of ossification, the formation of bone or of a bony substance or the conversion of fibrous tissue or of cartilage into bone or a bony substance.
Identifier: GO:0030278
Synonyms: regulation of bone biosynthesis; regulation of bone formation
Parent terms: is a regulation of multicellular organismal process
Regulates: regulates ossification
